DYNASORE
Homo sapiens, Probes & Drugs

Targets (4):
- DNM1 (dynamin 1): biochemical pActivity 4.97
- ECE1 (endothelin converting enzyme 1): cellular pActivity 5.24
- ECE2 (endothelin converting enzyme 2): cellular pActivity 5.38
- MUS81 (MUS81 structure-specific endonuclease subunit): cellular pActivity 5.38
